Organism: Caenorhabditis elegans
Source: TargetScan Worm 6.2
Method: predicted from conserved seed matches in 3' UTRs; 8mer sites are usually the strongest, then 7mer-m8 and 7mer-A1

Predicted targets with a conserved site (153):
abts-1 abu-13 acer-1 acly-1 aex-3 alr-1 atf-2 avr-15 B0393.5 bet-2 bus-1 bus-28 C13B9.2 C32F10.4 C35D10.5 C47E8.1 C52B9.4 cah-3 cah-6 cat-4 cct-6 ced-7 chd-7 cla-1 coel-1
col-110 col-149 cut-1 D1086.3 D2045.5 daf-16 dbd-8 dmsr-5 dpy-23 drn-1 dyn-1 eat-4 egal-1 ehs-1 epac-1 esterase F08G5.3 F19C7.8 F23H12.5 F26F12.3 F28C1.3 F29A7.4 F42F12.4 F49E10.2 F52B10.3
F54G2.1 F57B1.5 F59B10.4 F59B8.1 feh-1 fipr-21 flp-19 flp-9 glc-4 glf-1 glr-8 gnrr-5 grl-23 grl-7 grl-9 ham-2 hlh-11 hosl-1 jun-1 K02E11.10 K11H3.3 kdin-1 lag-1 lbp-5 let-363
let-711 lgc-39 lips-3 lips-5 lst-6 M03A1.8 mab-31 mbl-1 mel-11 mfsd-6 mfsd-8.4 mlc-2 mlt-10 nanp-1 nhr-91 nlp-1 nlp-9 nssp-16 pho-5 pitr-1 pll-1 protease prx-19 R09H10.5 rab-3
ran-1 ran-5 rbc-1 sam-4 sax-3 sec-24.2 snap-1 snf-3 sorf-1 stn-1 sup-12 sup-37 sur-6 syd-1 T06F4.1 T07D4.2 T28D9.1 tbc-7 tbg-1 tns-1 transferase trxr-1 ttbk-7 tut-2 ulp-4
unc-105 unc-11 unc-13 unc-17 unc-18 unc-2 unc-26 unc-41 unc-43 unc-57 unc-64 vha-13 vha-8 vhp-1 vps-8 W01C9.2 W05H12.1 W06A7.4 xbx-5 Y46G5A.29 Y53G8AL.1 Y62E10A.18 Y65B4BL.1 Y67D8C.9 ZC21.9
zfh-2 ztf-6 zzz-1

microRNA family (representative): cel-miR-234
